Organism: Homo sapiens
Source: Enrichr library DisGeNET
Set type: genes associated with a disease
Resource: https://www.disgenet.org

Genes (63):
- TIMM8A (translocase of inner mitochondrial membrane 8A)
- SDCCAG8 (SHH signaling and ciliogenesis regulator SDCCAG8)
- MLYCD (malonyl-CoA decarboxylase)
- CEP290 (centrosomal protein 290)
- GLIS2 (GLIS family zinc finger 2)
- MUC1 (mucin 1, cell surface associated)
- NPHP3-ACAD11 (NPHP3-ACAD11 readthrough (NMD candidate))
- CSPP1 (centrosome and spindle pole associated protein 1)
- PACRG (parkin coregulated)
- TMEM216 (transmembrane protein 216)
- NXPH1 (neurexophilin 1)
- NPHP3 (nephrocystin 3)
- IFT54 (intraflagellar transport 54)
- ANKS6 (ankyrin repeat and sterile alpha motif domain containing 6)
- SLC41A1 (solute carrier family 41 member 1)
- MAPKBP1 (mitogen-activated protein kinase binding protein 1)
- TMEM218 (transmembrane protein 218)
- IFT140 (intraflagellar transport 140)
- HNF1B (HNF1 homeobox B)
- CEP83 (centrosomal protein 83)
- XPNPEP3 (X-prolyl aminopeptidase 3)
- SLC4A1 (solute carrier family 4 member 1 (Diego blood group))
- AGXT (alanine--glyoxylate aminotransferase)
- FAN1 (FANCD2 and FANCI associated nuclease 1)
- TMEM67 (transmembrane protein 67)
- MKS1 (MKS transition zone complex subunit 1)
- NPHP4 (nephrocystin 4)
- MALL (mal, T cell differentiation protein like)
- UMOD (uromodulin)
- MLRL (Myeloid leukemia-related gene (myeloid tumor suppressor))
- IQCB1 (IQ motif containing B1)
- FN1 (fibronectin 1)
- AHI1 (Abelson helper integration site 1)
- TCTN2 (tectonic family member 2)
- JAG1 (jagged canonical Notch ligand 1)
- ACE (angiotensin I converting enzyme)
- BCL2 (BCL2 apoptosis regulator)
- CEP164 (centrosomal protein 164)
- MKKS (MKKS centrosomal shuttling protein)
- WWTR1 (WW domain containing transcription regulator 1)
- INVS (inversin)
- TNF (tumor necrosis factor)
- TTC21B (tetratricopeptide repeat domain 21B)
- ZNF423 (zinc finger protein 423)
- ALDH3A2 (aldehyde dehydrogenase 3 family member A2)
- ACTN4 (actinin alpha 4)
- IFT43 (intraflagellar transport 43)
- SCLT1 (sodium channel and clathrin linker 1)
- RPGRIP1 (RPGR interacting protein 1)
- ANPEP (alanyl aminopeptidase, membrane)
- RPGRIP1L (RPGRIP1 like)
- IFT172 (intraflagellar transport 172)
- HNF4A (hepatocyte nuclear factor 4 alpha)
- WDR19 (WD repeat domain 19)
- NEK8 (NIMA related kinase 8)
- CYS1 (cystin 1)
- DCDC2 (doublecortin domain containing 2)
- CC2D2A (coiled-coil and C2 domain containing 2A)
- NPHP1 (nephrocystin 1)
- TIMP2 (TIMP metallopeptidase inhibitor 2)
- CNTRL (centriolin)
- RCC1 (regulator of chromosome condensation 1)
- DAP (death associated protein)

Gene set: Nephronophthisis
